pentose-phosphate shunt (GO:0006098)
Saccharomyces cerevisiae, YeastEnrichr library GO Biological Process 2018

Set type: genes annotated to a Gene Ontology biological process

Genes (13):
- GND1 (phosphogluconate dehydrogenase (decarboxylating) GND1)
- GND2 (phosphogluconate dehydrogenase (decarboxylating) GND2)
- NQM1 (sedoheptulose-7-phosphate:D-glyceraldehyde-3-phosphate transaldolase NQM1)
- RKI1 (ribose-5-phosphate isomerase RKI1)
- RPE1 (ribulose-phosphate 3-epimerase RPE1)
- SOL1 (Sol1p)
- SOL2 (Sol2p)
- SOL3 (6-phosphogluconolactonase SOL3)
- SOL4 (6-phosphogluconolactonase SOL4)
- TAL1 (sedoheptulose-7-phosphate:D-glyceraldehyde-3-phosphate transaldolase TAL1)
- TKL1 (transketolase TKL1)
- TKL2 (transketolase TKL2)
- ZWF1 (glucose-6-phosphate dehydrogenase)
